Organism: Homo sapiens
Source: Harmonizome dataset TISSUES Text-mining Tissue Protein Expression Evidence Scores
Set type: tissue
Association: protein-tissue associations from automated text-mining of biomedical literature
Measurement: association by text-mining

Genes (7):
CHRFAM7A, PRNP, SMUG1, CHAT, TRH, APOE, ACHE

Gene list: medial dorsal nucleus of thalamus
The largest of the medial nuclei of the thalamus, having a rostral magnocellular part and a caudolateral parvocellular part, both of which make extensive intrathalamic connections with most of the other thalamic nuclei. (BRENDA Tissue and Enzyme Source Ontology, BTO_0002453)
